Organism: Homo sapiens
Source: Enrichr
Each entry lists genes read from a pathway figure of a published paper.

GLS2, CTRL, GAPDH-PS15, GAPDH, CS (PMC5668145 F5)
TLR2, MRGPRX2, MITF, MRGPRB1, TLR4 (PMC5710380 F1)
SMS-PS, SMOX, SMS, SRM, PAOX (PMC5753667 F2)
PIGQ, LDHA, MYC, GAPDH-PS15, GAPDH (PMC5876306 F3)
AR, GAPDH-PS15, CLU, GAPDH, ARR3 (PMC5877528 F6)
C4B, C1S2, C1S1, C4A, C3 (PMC5880643 F1)
C4B, C1S2, C1S1, C4A, C2 (PMC5889750 F10)
C4B, CP, C4A, C2, C3 (PMC5890536 F9)
IL22, STAT3, IL22B, LTB, LTA (PMC5891988 F2)
PPM1A, SMAD2, SMAD4, SMURF2, SMAD7 (PMC4105941 F1)
SMAD2, EGF, SMAD4, BAMBI, SMAD7, SMAD6 (PMC138687 F1)
ERCC1, GSTP2, GSTP-PS, GSTP1, XRCC1 (PMC5982750 F3)
PKM, OPA1, G6PDX, GAPDH-PS15, GAPDH (PMC6025041 F3)
C1S2, C1S1, C9, TCN1, C3 (PMC6060635 F1)
SMS-PS, SMOX, SMS, SRM, PAOX (PMC6107220 F1)
CCL19-PS1, GM21104, GM2564, GM12407, CCR7, CCL19, ELK1 (PMC6155262 F7)
AR, NR1I4, CA2, PREX1, MAK, PLP2, GRB2 (PMC7794785 F5)
C1RB, C1RA, C1S2, C1S1, TCN1, C3 (PMC6245985 F1)
IL22, CCL20, IL22B, CCR6, TLR4 (PMC6312894 F1)
UCP2, SIRT1, HIF1A, SIRT3, SOD2 (PMC7890860 F4)
C4B, TCN1, MASP2, C4A, C3 (PMC6435963 F1)
C4B, C5AR1, TCN1, C4A, C3 (PMC6473060 F2)
STAT1, OAS1A, CDK2, IRF9, OAS1G (PMC6563125 F8)
SYK, BCL6, GAPDH-PS15, PLCG2, GAPDH (PMC6574129 F5)
CYP2A5, CYP2A4, CYP1A2, NAT1, CYP2E1 (PMC6723199 F1)
SIRPB1C, SIRPB1B, CFHR1, SIRPB1A, TCN1 (PMC6723883 F4)
IL22, IL10, IL6, STAT3, IL22B (PMC6737310 F4)
ENO1B, ENO1, ENO2, ENO3, GIP (PMC6778153 F6)
PFKM, LDHA, G6PDX, GAPDH-PS15, GAPDH (PMC6824464 F1)
CXCL10, IL22, IL6, IL15, IL22B (PMC7958478 F2)
BCR, RHEB, BAD, CD19, PTEN, BRCA1, TSC2, MTOR (PMC6540205 F1)
IDI1, ATF1, KLHL27, ATF1-PS, MAF1 (PMC7546902 F4)
ATF2, TF, JUN, ATF1, TRF, JUNB, ELK1, ATF1-PS (PMC1479092 F1)
FGB, FGG, APOA1, HBB-BS, HBB-BT (PMC7139641 F3)
DES, SMS-PS, CERK, SMS, LPP (PMC7933806 F2)
RPE, GAPDH-PS15, PPL, TKT, GAPDH (PMC7582838 F3)
NR1I4, PRX, G6PDX, GAPDH-PS15, GAPDH (PMC6708269 F1)
GALC, UGCG, SMS-PS, FASN, SMS (PMC7073561 F1)
BGLAP2, SMO, TAFAZZIN, BGLAP, BGLAP3, RUNX2 (PMC7435717 F5)
PIGQ, GAPDH-PS15, GPT, GAPDH, CS (PMC7863362 F5)

Collection: PFOCR Pathways 2023
